Six-hairpin glycosidase-like
Homo sapiens, Harmonizome dataset InterPro Predicted Protein Domain Annotations

Link: https://www.ebi.ac.uk/interpro/entry/IPR008928
Set type: protein domain
Association: protein-protein domain associations by sequence similarity to domain signatures
Measurement: association by computational motif search

Genes (10):
PGGHG, GBA2, TREH, PHKA2, SPATA20, PHKA1, RENBP, MOGS, PHKB, AGL
